Gene list: POLA1
Species: Homo sapiens
Database: Harmonizome dataset Pathway Commons Protein-Protein Interactions
Description: polymerase (DNA directed), alpha 1, catalytic subunit. This gene encodes the catalytic subunit of DNA polymerase, which together with a regulatory and two primase subunits, forms the DNA polymerase alpha complex. The catalytic subunit plays an essential role in the initiation of DNA replication. [provided by RefSeq, Mar 2010] (NCBI Entrez Gene Database, 5422)
Link: http://www.ncbi.nlm.nih.gov/gene/5422
Set type: interacting protein
Association: protein-protein associations from low-throughput or high-throughput protein-protein interaction data
Measurement: association by data aggregation

Genes (115):
MAP1B TRRAP CIAO1 POLR3H POLD1 TJP2 MPST CCNA2 CCNE1 SUMO2 CACYBP POLR3E WDR75 XRCC5 MCM10 NUP214 AGGF1 FAF1 PPP2CB MYCBP2 PRIM2 POLD3 DBF4 PARP1 HSP90B1
CDK2 CDC45 HUWE1 PABIR2 ORC1 MCM6 DNAJA3 PPP2R1B SERPINA3 CS MCM8 CCNB1 MCM4 GINS4 CHM RPA2 NUP188 MCM3 ORC3 POLE POLA2 SF3A3 UPF1 RAE1 POLR3A
PRIM1 PRKD2 SEH1L PRKD3 POLR3B ORC4 RBM8A TJP1 WDR26 SF3A1 ATE1 NRF1 RBMS1 UFD1 DDB1 ARMC8 RPA3 DUT PURA MCM7 CDC6 MIOS RFC4 SMU1 FEN1
SF3A2 WDR59 ORC6 NUP88 KDM4A RB1 CUL1 MAGED4 UBC NUP98 NUP62 MCM5 RFC2 TP53 WRNIP1 ORC2 SSBP1 NUP42 MCM2 RFC1 SIRT7 RFC5 ORC5 PCNA RPA4
WDR24 MMS19 DDX19B COPS8 RPA1 NUP93 CHEK1 CDK1 PPP2CA COPS6 CDC7 CDK2AP1 SART1 SMC1A HELB
